Organism: Homo sapiens
Source: Enrichr library BioPlex 2017
Set type: proteins that physically interact with the named protein or belong to its complex
Resource: http://bioplex.hms.harvard.edu/

Genes (12):
ADGRV1, AKAP1, ARSK, CD109, FAT4, LOC100510688, LRP5, LRP6, MANBA, PCDH20, POFUT4, UBR5

Gene list: PRSS37
